Organism: Rattus norvegicus
Source: miEAA, GO Annotations indirect mature

microRNAs (6):
rno-let-7a-5p, rno-miR-1-3p, rno-miR-17-5p, rno-miR-181d-3p, rno-miR-24-3p, rno-miR-350

microRNA set: spindle pole (GO:0000922)
